# somite 23

Organism: Danio rerio
Source: FishEnrichr library Phenotype GeneRIF Predicted zscore
Set type: genes predicted for the term from their co-expression with genes already linked to it

Genes (60):
- abrab (actin binding Rho activating protein b)
- aicda (activation induced cytidine deaminase)
- atp6ap2 (ATPase H+ transporting accessory protein 2)
- avpr1ab (arginine vasopressin receptor 1Ab)
- bbs7 (Bardet-Biedl syndrome 7)
- cc2d2a (coiled-coil and C2 domain containing 2A)
- cdc14aa (cell division cycle 14Aa)
- cdx1b (caudal type homeobox 1 b)
- cfap53 (cilia and flagella associated protein 53)
- cxcr2 (C-X-C motif chemokine receptor 2)
- cyp19a1a (cytochrome P450 family 19 subfamily A member 1a)
- cyp21a2 (cytochrome P450 family 21 subfamily A member 2)
- daw1 (dynein assembly factor with WD repeats 1)
- dlx4b (distal-less homeobox 4b)
- dnaaf11 (dynein axonemal assembly factor 11)
- dnaaf4 (dynein axonemal assembly factor 4)
- draxina (dorsal inhibitory axon guidance protein a)
- drc4 (dynein regulatory complex subunit 4)
- drgx (dorsal root ganglia homeobox)
- en1a (engrailed homeobox 1a)
- fgf23 (fibroblast growth factor 23)
- fgf5 (fibroblast growth factor 5)
- foxj1a (forkhead box J1a)
- galr2b (galanin receptor 2b)
- gcgrb (glucagon receptor b)
- gdnfa (glial cell derived neurotrophic factor a)
- hsp70.3 (heat shock cognate 70-kd protein, tandem duplicate 3)
- hsp90aa1.2 (heat shock protein 90 alpha family class A member 1, tandem duplicate 2)
- ifng1r (interferon gamma related)
- ift56 (intraflagellar transport 56)
- kcnip3b (potassium voltage-gated channel interacting protein 3b)
- kcnn1b (potassium calcium-activated channel subfamily N member 1b)
- msi2b (musashi RNA-binding protein 2b)
- mtf1 (metal-regulatory transcription factor 1)
- mul2 (mitochondrial E3 ubiquitin protein ligase 2)
- ndr2 (nodal-related 2)
- notum2 (notum pectinacetylesterase 2)
- npas4a (neuronal PAS domain protein 4a)
- nphs1 (NPHS1 adhesion molecule, nephrin)
- nptx2a (neuronal pentraxin 2a)
- nr5a1a (nuclear receptor subfamily 5, group A, member 1a)
- nsfa (N-ethylmaleimide-sensitive factor a)
- oc90 (otoconin 90)
- odad3 (outer dynein arm docking complex subunit 3)
- olfm1b (olfactomedin 1b)
- opn4xb (opsin 4xb)
- pcdh15a (protocadherin-related 15a)
- prdx1 (peroxiredoxin 1)
- pth4 (parathyroid hormone 4)
- reep6 (receptor accessory protein 6)
- rxfp1 (relaxin family peptide receptor 1)
- scube1 (signal peptide, CUB domain, EGF-like 1)
- sim1a (SIM bHLH transcription factor 1a)
- slit2 (slit homolog 2 (Drosophila))
- tafazzin (tafazzin, phospholipid-lysophospholipid transacylase)
- tgfb1a (transforming growth factor, beta 1a)
- tnni1a (troponin I type 1a (skeletal, slow))
- ttll3 (tubulin tyrosine ligase-like family, member 3)
- zic2a (zic family member 2 (odd-paired homolog, Drosophila), a)
- zic3 (zic family member 3 heterotaxy 1 (odd-paired homolog, Drosophila))
